Gene set: Integrase, catalytic core
Species: Homo sapiens
Database: Enrichr library InterPro Domains 2019
Set type: genes whose proteins contain a domain or belong to a family
Resource: https://www.ebi.ac.uk/interpro/

Genes (13):
ERVK-10, ERVK-11, ERVK-18, ERVK-19, ERVK-25, ERVK-6, ERVK-7, ERVK-8, GIN1, HERVK_113, KRABD2, NYNRIN, SCAND3
